# positive regulation of prostaglandin biosynthetic process

Organism: Sus scrofa
Source: Gene Ontology annotations
Aspect: biological process
Evidence codes: IEA electronic annotation; IMP mutant phenotype

Any process that activates or increases the frequency, rate or extent of the chemical reactions and pathways resulting in the formation of prostaglandin.

Genes annotated directly (1):
- PPARG (peroxisome proliferator activated receptor gamma): involved in, IMP (happens during estrous cycle; occurs in endometrium; has output prostaglandin F2alpha) PMID:24287039

Genes annotated directly: involved in, IEA (4):
- CD74 (CD74 molecule)
- PLA2G3 (phospholipase A2 group III)
- PLAA (phospholipase A2 activating protein)
- PTGS2 (prostaglandin-endoperoxide synthase 2)

Identifier: GO:0031394
Synonyms: positive regulation of prostaglandin anabolism; positive regulation of prostaglandin biosynthesis; positive regulation of prostaglandin formation; positive regulation of prostaglandin synthesis; up regulation of prostaglandin biosynthetic process; up-regulation of prostaglandin biosynthetic process
Parent terms: is a regulation of prostaglandin biosynthetic process; is a positive regulation of unsaturated fatty acid biosynthetic process
Regulates: positively regulates prostaglandin biosynthetic process
